Early-born neuron, Brain
Homo sapiens, CellMarker 2.0

Papers: Evolutionary Gain of Dbx1 Expression Drives Subplate Identity in the Cerebral Cortex. Cell reports 2019 (PMID 31618633)
Tissue: Brain
Condition: normal

Marker genes (2):
- BCL11B (BCL11 transcription factor B): review (PMID 31618633)
- TBR1 (T-box brain transcription factor 1): review (PMID 31618633)
